Organism: Homo sapiens
Source: miEAA, miRPathDB GO Biological process mature

microRNAs (1):
- hsa-miR-3191-5p

microRNA set: negative regulation of mononuclear cell proliferation
